microRNA set: KIAA0408
Species: Homo sapiens
Database: miEAA, NPInter precursor

microRNAs (1):
hsa-mir-1260b
